Organism: Mus musculus
Source: Enrichr library MGI Mammalian Phenotype 2017
Set type: genes associated with a phenotype

Genes (18):
Arnt, Ccnf, F3, Fbxw7, Flt1, Fn1, Fzd5, Glmn, Hif1a, Kat7, Nrp1, Piezo1, Plpp3, Ppp3r1, Ptk2, Smad5, Ubp1, Yap1

Gene list: MP:0001723 disorganized yolk sac vascular plexus
